Organism: Rattus norvegicus
Source: Reactome, Enrichment Map gene sets
Note: members projected from human orthologs

Genes (32):
Abcc8 Abcc9 Gabbr1 Gabbr2 Gnb1 Gnb2 Gnb3 Gnb4 Gnb5 Gng10-ps1 Gng11 Gng12 Gng3 Gng4 Gng5 Gng7 Gng8 Gngt1 Kcnj1 Kcnj10 Kcnj11 Kcnj12 Kcnj14 Kcnj15 Kcnj16
Kcnj2 Kcnj3 Kcnj4 Kcnj5 Kcnj6 Kcnj8 Kcnj9

Pathway: Inwardly rectifying K+ channels
Identifier: 10185847
